Organism: Mus musculus
Source: miEAA, GO Annotations indirect mature

microRNAs (2):
- mmu-miR-337-5p
- mmu-miR-3473c

microRNA set: axonemal central apparatus (GO:1990716)
